# chronic progressive external ophthalmoplegia

Organism: Homo sapiens
Source: Rat Genome Database disease ontology annotations
Evidence codes: EXP inferred from experiment; IAGP association of genotype and phenotype

A mitochondrial myopathy characterized by weakness of extraocular muscles, usually evident from bilateral ptosis and/or ophthalmoplegia, that has material basis in mitochondrial DNA deletions.

Genes annotated directly (11):
- IL1A (interleukin 1 alpha): EXP from CTD PMID:7979221
- IL1B (interleukin 1 beta): EXP from CTD PMID:7979221
- MT-TI (mitochondrially encoded tRNA isoleucine): IAGP from ClinVar PMID:25741868
- MT-TL1 (mitochondrially encoded tRNA leucine 1 (UUA/G)): IAGP from ClinVar PMID:31965079
- MT-TS1 (mitochondrially encoded tRNA serine 1 (UCN)): IAGP from ClinVar PMID:29398297
- MT-TY (mitochondrially encoded tRNA tyrosine): IAGP from ClinVar; IAGP from ClinVar PMID:25741868
- POLG (DNA polymerase gamma, catalytic subunit): EXP from CTD PMID:17923349; IAGP PMID:11431686; IAGP PMID:12565911; 3 more
- SLC25A4 (solute carrier family 25 member 4): IAGP PMID:12565915; IAGP PMID:15792871
- SOD1 (superoxide dismutase 1): EXP from CTD PMID:11907800
- SOD2 (superoxide dismutase 2): EXP from CTD PMID:11907800
- TWNK (twinkle mtDNA helicase): IAGP from ClinVar PMID:11431692 | susceptibility, IAGP PMID:11431692

Further genes annotated to more specific terms (14):
- DCC (DCC netrin 1 receptor)
- DGUOK (deoxyguanosine kinase)
- DNA2 (DNA replication helicase/nuclease 2)
- FBN2 (fibrillin 2)
- POLG2 (DNA polymerase gamma 2, accessory subunit)
- POLGARF (POLG alternative reading frame)
- PPARGC1A (PPARG coactivator 1 alpha)
- RNASEH1 (ribonuclease H1)
- ROBO3 (roundabout guidance receptor 3)
- RRM1 (ribonucleotide reductase catalytic subunit M1)
- RRM2B (ribonucleotide reductase regulatory TP53 inducible subunit M2B)
- TFAM (transcription factor A, mitochondrial)
- TK2 (thymidine kinase 2)
- TOP3A (DNA topoisomerase III alpha)

Identifier: DOID:12558
Synonyms: CPEO; Graefe's disease; Graefe disease; Mitochondrial Ocular Myopathy; ocular muscular dystrophy; Ocular Myopathy of Von Graefe Fuchs
Parent terms: is a ophthalmoplegia; is a mitochondrial myopathy
Child terms with annotated genes: autosomal dominant progressive external ophthalmoplegia with mitochondrial DNA deletions 2 (1); autosomal dominant progressive external ophthalmoplegia with mitochondrial DNA deletions 5 (1); autosomal dominant progressive external ophthalmoplegia with mitochondrial DNA deletions 6 (1); autosomal dominant progressive external ophthalmoplegia with mitochondrial DNA deletions 3 (1); autosomal dominant progressive external ophthalmoplegia 1 (3); autosomal dominant progressive external ophthalmoplegia with mitochondrial DNA deletions 4 (1); Kearns-Sayre syndrome (4); Familial Horizontal Gaze Palsy with Progressive Scoliosis (2); Progressive External Ophthalmoplegia with Mitochondrial DNA Deletions, Autosomal Recessive (9)
